Organism: Mus musculus
Source: RegNetwork

Targets (92):
Cdk7, Ccar1, Snrnp200, Cpsf7, Nelfe, Eloc, Ccnh, Polr2e, Gtf2a1, Sf3b2, Snrnp40, Upf3b, Polr2f, Sugp1, Ell, Cpsf1, Polr2h, Smc1a, Gtf2f1, Ccnt1, Snrnp70, Pcbp2, Taf1, Taf4, Taf6,
Sf3a1, Sf3b5, Nelfb, Tbp, Gpbp1, Rnmt, Eftud2, Sf3b3, Snrpa1, Snrpf, Sf3b6, Pcbp1, Hnrnpa2b1, Elob, U2af2, Prpf8, Ctdp1, Lsm2, Sf3b4, Cdc40, Hnrnpu, Prpf6, Rngtt, Ncbp2, Supt5,
Eloa, Ncbp1, Srsf6, Hnrnpf, Dhx38, Sf3b1, Hnrnpa0, Sf3a3, Snrpg, Polr2j, Polr2g, Prpf4, Ercc2, Clp1, Cstf3, Cstf2, Taf9, Supt4a, Gtf2h4, Gtf2h3, Dhx9, Polr2b, Snrpd3, Hnrnpul1, Gtf2e1,
Tcea1, Polr2d, Gtf2b, U2af1, Mnat1, Srsf11, Srsf1, Cpsf3, Srsf9, Polr2k, Snrpd1, Polr2i, Cpsf2, Polr2l, Ercc3, Mettl3, Rbm5

Regulator: Gtf2f2 (general transcription factor IIF, polypeptide 2)
